# negative regulation of growth of symbiont in host

Organism: Homo sapiens
Source: Harmonizome dataset GO Biological Process Annotations
Set type: biological process
Association: gene-biological process associations from curated gene annotations
Measurement: association by literature curation

Any process in which the symbiont stops, prevents or reduces its increase in size or mass within the cells or tissues of the host organism. The host is defined as the larger of the organisms involved in the symbiotic interaction. (Gene Ontology, GO_0044130)

Genes (16):
- IRF8 (interferon regulatory factor 8)
- TIRAP (TIR domain containing adaptor protein)
- IL12B (interleukin 12B)
- CTSG (cathepsin G)
- CD36 (CD36 molecule (CD36 blood group))
- TNF (tumor necrosis factor)
- LTA (lymphotoxin alpha)
- CAMP (cathelicidin antimicrobial peptide)
- TLR2 (toll like receptor 2)
- NOD2 (nucleotide binding oligomerization domain containing 2)
- ELANE (elastase, neutrophil expressed)
- IFNG (interferon gamma)
- MPO (myeloperoxidase)
- LBP (lipopolysaccharide binding protein)
- MBL2 (mannose binding lectin 2)
- IL10 (interleukin 10)

Link: http://amigo.geneontology.org/amigo/term/GO:0044130
